Organism: Rattus norvegicus
Source: Alliance of Genome Resources disease annotations
Evidence codes: IEA electronic annotation

Associated genes (1):
- Bpgm (bisphosphoglycerate mutase): implicated via orthology, IEA based on BPGM (Hsa)

Disease: familial erythrocytosis 8
A primary polycythemia characterized by erythrocytosis and in some cases hemolytic anemia that has material basis in homozygous or compound heterozygous mutation in the BPGM gene on chromosome 7q33.
Identifier: DOID:0111630
Synonyms: Bisphosphoglycerate Mutase Deficiency; BISPHOSPHOGLYCEROMUTASE DEFICIENCY; BPGM DEFICIENCY; DEFICIENCY OF BISPHOSPHOGLYCERATE MUTASE; diphosphoglycerate mutase deficiency of erythrocyte; DPGM deficiency
Parent terms: is a primary polycythemia; is a inherited metabolic disorder
